Disease: MITOCHONDRIAL COMPLEX I DEFICIENCY
Species: Homo sapiens
Database: DisGeNET, curated associations
UMLS: C1838979
Class: Disease or Syndrome

Associated genes (30):
- NDUFS4 (NADH:ubiquinone oxidoreductase subunit S4): score 0.91; CTD, GENOMICS_ENGLAND, ORPHANET, UNIPROT; 10 papers
- NDUFS6 (NADH:ubiquinone oxidoreductase subunit S6): score 0.71; GENOMICS_ENGLAND, ORPHANET; 5 papers
- NDUFA1 (NADH:ubiquinone oxidoreductase subunit A1): score 0.70; GENOMICS_ENGLAND, ORPHANET; 7 papers
- NDUFV1 (NADH:ubiquinone oxidoreductase core subunit V1): score 0.64; GENOMICS_ENGLAND, ORPHANET; 4 papers
- NDUFS1 (NADH:ubiquinone oxidoreductase core subunit S1): score 0.62; GENOMICS_ENGLAND, ORPHANET; 5 papers
- NDUFS2 (NADH:ubiquinone oxidoreductase core subunit S2): score 0.61; GENOMICS_ENGLAND, ORPHANET; 4 papers
- NUBPL (NUBP iron-sulfur cluster assembly factor, mitochondrial): score 0.61; GENOMICS_ENGLAND, ORPHANET; 4 papers
- NDUFB3 (NADH:ubiquinone oxidoreductase subunit B3): score 0.60; GENOMICS_ENGLAND, ORPHANET; 3 papers
- NDUFS3 (NADH:ubiquinone oxidoreductase core subunit S3): score 0.60; GENOMICS_ENGLAND, ORPHANET; 3 papers
- FOXRED1 (FAD dependent oxidoreductase domain containing 1): score 0.60; GENOMICS_ENGLAND, ORPHANET; 4 papers
- NDUFAF5 (NADH:ubiquinone oxidoreductase complex assembly factor 5): score 0.60; GENOMICS_ENGLAND, ORPHANET; 4 papers
- NDUFAF2 (NADH:ubiquinone oxidoreductase complex assembly factor 2): score 0.60; GENOMICS_ENGLAND, ORPHANET; 4 papers
- NDUFB9 (NADH:ubiquinone oxidoreductase subunit B9): score 0.50; GENOMICS_ENGLAND, ORPHANET; 1 papers
- NDUFS8 (NADH:ubiquinone oxidoreductase core subunit S8): score 0.50; GENOMICS_ENGLAND, ORPHANET; 2 papers
- NDUFV2 (NADH:ubiquinone oxidoreductase core subunit V2): score 0.50; GENOMICS_ENGLAND, ORPHANET; 4 papers
- NDUFAF3 (NADH:ubiquinone oxidoreductase complex assembly factor 3): score 0.50; GENOMICS_ENGLAND, ORPHANET; 3 papers
- NDUFAF4 (NADH:ubiquinone oxidoreductase complex assembly factor 4): score 0.50; GENOMICS_ENGLAND, ORPHANET; 3 papers
- NDUFAF1 (NADH:ubiquinone oxidoreductase complex assembly factor 1): score 0.50; GENOMICS_ENGLAND, ORPHANET; 2 papers
- NDUFA11 (NADH:ubiquinone oxidoreductase subunit A11): score 0.50; GENOMICS_ENGLAND, ORPHANET; 3 papers
- NDUFS7 (NADH:ubiquinone oxidoreductase core subunit S7): score 0.50; GENOMICS_ENGLAND, ORPHANET; 1 papers
- MT-ND2 (mitochondrially encoded NADH dehydrogenase 2): score 0.40; ORPHANET; 2 papers
- NDUFB11 (NADH:ubiquinone oxidoreductase subunit B11): score 0.40; ORPHANET; 1 papers
- NDUFA6 (NADH:ubiquinone oxidoreductase subunit A6): score 0.31; ORPHANET; 1 papers
- NDUFB8 (NADH:ubiquinone oxidoreductase subunit B8): score 0.31; GENOMICS_ENGLAND; 1 papers
- MT-ND1 (mitochondrially encoded NADH dehydrogenase 1): score 0.30; ORPHANET; 2 papers
- MT-ND3 (mitochondrially encoded NADH dehydrogenase 3): score 0.30; ORPHANET; 1 papers
- NDUFB10 (NADH:ubiquinone oxidoreductase subunit B10): score 0.30; ORPHANET; 1 papers
- TIMMDC1 (translocase of inner mitochondrial membrane domain containing 1): score 0.30; ORPHANET; 1 papers
- TMEM126B (transmembrane protein 126B): score 0.30; ORPHANET; 2 papers
- ELAC2 (elaC ribonuclease Z 2): score 0.30; GENOMICS_ENGLAND; 1 papers
